Disease: Dowling-Degos disease
Species: Caenorhabditis elegans
Database: Alliance of Genome Resources disease annotations
Description: A pigmentation disease characterized by a reticulate pattern of abnormally dark skin coloring, particularly in the body's folds and creases.
Identifier: DOID:0060256
Synonyms: acropigmentatio reticularis; dark dot disease; DDD; Dowling-Degos-Kitamura disease; reticular pigment anomaly of flexures; RPK
Parent terms: is a Hyperpigmentation; is a Genetic Skin Diseases; is a Papulosquamous Skin Diseases
Child terms with annotated genes: reticulate acropigmentation of Kitamura (1)
Evidence codes: IEA electronic annotation

Associated genes (3):
- ifc-1 (Intermediate filament protein ifc-1): implicated via orthology, IEA based on KRT5 (Hsa)
- ifc-2 (IF rod domain-containing protein;Intermediate Filament, C;Intermediate filament protein ifc-2): implicated via orthology, IEA based on KRT5 (Hsa)
- pfut-1 (GDP-fucose protein O-fucosyltransferase 1): implicated via orthology, IEA based on POFUT1 (Hsa)

Further genes annotated to more specific terms (1):
sup-17
